Erythroid Cells
Homo sapiens, miEAA, miRWalk Organs mature

microRNAs (13):
hsa-let-7a-5p, hsa-let-7c-3p, hsa-let-7c-5p, hsa-let-7d-3p, hsa-let-7d-5p, hsa-let-7e-3p, hsa-let-7e-5p, hsa-let-7g-3p, hsa-let-7g-5p, hsa-let-7i-3p, hsa-let-7i-5p, hsa-miR-150-5p, hsa-miR-223-3p
